# negative regulation of nuclear-transcribed mRNA catabolic process, nonsense-mediated decay

Organism: Sus scrofa
Source: Gene Ontology annotations
Aspect: biological process
Evidence codes: IEA electronic annotation

Any process that stops, prevents or reduces the frequency, rate or extent of nuclear-transcribed mRNA catabolic process, nonsense-mediated decay.

Genes annotated directly: involved in, IEA (6):
A1CF, APOBEC1, DHX34, NBAS, PABPC1, UPF3A

Identifier: GO:2000623
Synonyms: negative regulation of mRNA breakdown, nonsense-mediated decay; negative regulation of mRNA catabolic process, nonsense-mediated; negative regulation of mRNA catabolism, nonsense-mediated; negative regulation of mRNA degradation, nonsense-mediated decay; negative regulation of nonsense-mediated mRNA decay; negative regulation of nuclear mRNA catabolic process, nonsense-mediated decay
Parent terms: is a negative regulation of mRNA catabolic process; is a regulation of nuclear-transcribed mRNA catabolic process, nonsense-mediated decay
Regulates: negatively regulates nuclear-transcribed mRNA catabolic process, nonsense-mediated decay
